peripheral nervous system axon regeneration
Macaca mulatta, Gene Ontology annotations

The regrowth of axons outside the central nervous system (outside the brain and spinal cord) following an axonal injury.

Identifier: GO:0014012
Synonyms: axon regeneration in peripheral nervous system
Parent terms: is a axon regeneration
Aspect: biological process
Evidence codes: ISS sequence or structural similarity

Genes annotated directly (1):
- APOD (apolipoprotein D): involved in, ISS
